retina gliosis
Mus musculus, Mouse Genome Informatics, Mammalian Phenotype annotations of single-gene genotypes

increased proliferation of neuroglia in a damaged area of the retina that may lead to the formation of scar tissue

Identifier: MP:0009392
Synonyms: retinal gliosis
Parent terms: is a abnormal retina morphology

Genes whose perturbation gives this phenotype (16):
- Cx3cr1 (C-X3-C motif chemokine receptor 1): Cx3cr1<tm1Litt>/Cx3cr1<tm1Litt> PMID:29669747
- Tspan12 (tetraspanin 12): Tspan12<tm1Wye>/Tspan12<tm1Wye> PMID:19837033
- Pxdn (peroxidasin): Pxdn<mhdakta048>/Pxdn<mhdakta048> PMID:24895407
- Adam15 (ADAM metallopeptidase domain 15): Adam15<tm2.1Bbl>/Adam15<tm2.1Bbl> PMID:25249606
- Cacna1f (calcium channel, voltage-dependent, alpha 1F subunit): Cacna1f<tm1.1Sdie>/Cacna1f<tm1.1Sdie> PMID:24163243; Cacna1f<tm1.1Sdie>/Y PMID:24163243; Cacna1f<tm1.1Sdie>/Cacna1f<+> PMID:24163243
- Mfsd2a (MFSD2 lysolipid transporter A, lysophospholipid): Mfsd2a<tm1Dls>/Mfsd2a<tm1Dls> PMID:27008858
- Map3k1 (mitogen-activated protein kinase kinase kinase 1): Map3k1<tm1Yxia>/Map3k1<tm1Yxia> PMID:21862560
- Pcare (photoreceptor cilium actin regulator): Pcare<tm1Kpal>/Pcare<tm1Kpal> PMID:25616964
- Yap1 (yes-associated protein 1): Yap1<tm1.1Hmc>/Yap1<+> PMID:32801350
- Tmem135 (transmembrane protein 135): Tmem135<fun025>/Tmem135<fun025> PMID:27863209
- Ppt1 (palmitoyl-protein thioesterase 1): Ppt1<tm1Hof>/Ppt1<tm1Hof> PMID:31578378
- Dhdds (dehydrodolichyl diphosphate synthase): Dhdds<em1Sjpi>/Dhdds<em1Sjpi> PMID:32272552
- Cerkl (ceramide kinase-like): Cerkl<em1Gmar>/Cerkl<tm1.1Geno> PMID:32658961
- Prph2 (peripherin 2): Prph2<em1Sal>/Prph2<em1Sal> PMID:37914688
- Cbs (cystathionine beta-synthase): Cbs<tm1Unc>/Cbs<+> PMID:25016930
- Ints15 (integrator complex subunit 15): Ints15<em1Takas>/Ints15<em1Takas> PMID:36851842
